NONHSAG022113
Homo sapiens, miEAA, NPInter precursor

microRNAs (3):
- hsa-mir-196a-2
- hsa-mir-320a
- hsa-mir-98
